Relations of Homo sapiens PRPF19 in MSigDB transcription factor motif sets, through Pathway Commons

PRPF19 has its expression controlled by ELK1; ETS1; FOXO4; GABPB1; POU3F2; STAT1.